Organism: Homo sapiens
Source: DisGeNET, all sources
Class: Sign or Symptom

Score below 0.1, mostly text-mined (14):
ALDH2, ACHE, AVP, ELK3, GFER, GJA1, IL6, PDE4D, SGSH, SPAG9, AKR1A1, NCOA6, PANK2, EBPL

Disease: Hangover from any Alcohol or Other Drugs substance
UMLS: C0221100
